# cataract 46 juvenile-onset

Organism: Homo sapiens
Source: Alliance of Genome Resources disease annotations
Evidence codes: IAGP association of genotype and phenotype; IEA electronic annotation

A cataract that has material basis in homozygous mutation in the LEMD2 gene on chromosome 6p21.

Associated genes (2):
- LEMD2 (LEM domain nuclear envelope protein 2): implicated, IAGP | implicated via orthology, IEA based on lem-2 (Cel)
- LEMD3 (LEM domain containing 3): implicated via orthology, IEA based on lem-2 (Cel)

Identifier: DOID:0110243
Synonyms: cataract, Hutterite type; CTRCT46; juvenilae cataract Hutterite type; juvenile cataract, Hutterite type; juvenile-onset cataract-46 with or without arrhythmic cardiomyopathy
Parent terms: is a autosomal recessive disease; is a cataract
